ER-nucleus signaling pathway
Homo sapiens, Harmonizome dataset GO Biological Process Annotations 2025

Any series of molecular signals that conveys information from the endoplasmic reticulum to the nucleus, usually resulting in a change in transcriptional regulation. (Gene Ontology, GO_0006984)

Link: http://amigo.geneontology.org/amigo/term/GO:0006984
Set type: biological process
Association: gene-biological process associations from curated gene annotations
Measurement: association by literature curation

Genes (28):
- ARHGEF10L (Rho guanine nucleotide exchange factor 10 like)
- ATF4 (activating transcription factor 4)
- ATF6 (activating transcription factor 6)
- ATF6B (activating transcription factor 6 beta)
- ATG10 (autophagy related 10)
- CREBZF (CREB/ATF bZIP transcription factor)
- DDIT3 (DNA damage inducible transcript 3)
- EIF2AK3 (eukaryotic translation initiation factor 2 alpha kinase 3)
- EIF2S1 (eukaryotic translation initiation factor 2 subunit alpha)
- ERLIN1 (ER lipid raft associated 1)
- ERLIN2 (ER lipid raft associated 2)
- GSK3B (glycogen synthase kinase 3 beta)
- INSIG1 (insulin induced gene 1)
- INSIG2 (insulin induced gene 2)
- MANF (mesencephalic astrocyte derived neurotrophic factor)
- MBTPS1 (membrane bound transcription factor peptidase, site 1)
- MBTPS2 (membrane bound transcription factor peptidase, site 2)
- NFE2L2 (NFE2 like bZIP transcription factor 2)
- QRICH1 (glutamine rich 1)
- RPAP2 (RNA polymerase II associated protein 2)
- SCAP (SREBF chaperone)
- SELENOS (selenoprotein S)
- SREBF1 (sterol regulatory element binding transcription factor 1)
- SREBF2 (sterol regulatory element binding transcription factor 2)
- TMCO1 (transmembrane and coiled-coil domains 1)
- TP53 (tumor protein p53)
- WFS1 (wolframin ER transmembrane glycoprotein)
- XBP1 (X-box binding protein 1)
